Structure: MSapppa
Species: Caenorhabditis elegans
Database: WormBase anatomy annotations
Description: embryonic cell
Identifier: WBbt:0006042
Parent terms: is a embryonic cell

Genes expressed here (3):
- hlh-2 (Helix-loop-helix protein hlh-2): WBPaper00002826
- egl-18 (Putative transcription factor egl-18): WBPaper00004833
- elt-6 (Transcription factor elt-6): WBPaper00004833

Genes expressed here: WBPaper00040986 (15):
alr-1, attf-4, cdc-5L, ceh-41, die-1, hlh-1, lin-26, myrf-2, pal-1, R144.3, saeg-2, sup-37, tbx-8, tbx-9, zip-8
